HP_PHTHISIS_BULBI
Homo sapiens, MSigDB 2026.2.Hs, Human Phenotype Ontology

Phthisis bulbi. Atrophy of the eyeball with blindness and decreased intraocular pressure due to end-stage intraocular disease. [https://orcid.org/0000-0002-0736-9199]

Exact source: HP:0000667

Members (19):
LRP5, CDH11, RAD21, BRD4, LIM2, FOXE3, NIPBL, ATOH7, NDP, TMEM53, SMC3, FZD4, COL18A1, SMC1A, HDAC8, MAU2, HMX1, BCOR, MARK3
